GO term: zinc ion import into Golgi lumen
Species: Candidozyma auris
Database: Gene Ontology annotations
Description: The directed import of zinc(2+) from the cytosol across the Golgi membrane into the Golgi lumen.
Identifier: GO:1904257
Synonyms: cytosol to Golgi apparatus zinc transport; zinc II ion import across Golgi membrane; zinc ion import across Golgi membrane; zinc ion import into Golgi apparatus; zinc(2+) import across Golgi membrane
Parent terms: is a zinc ion import into organelle; is a cytosol to Golgi apparatus transport
Aspect: biological process
Evidence codes: IEA electronic annotation

Genes annotated directly (1):
- B9J08_003776: acts upstream of or within, IEA
